Organism: Schizosaccharomyces pombe
Source: PomBase single-locus phenotype annotations

Genes whose perturbation gives this phenotype (5):
- ctp1 (CtIP family endonuclease): ctp1-5A (amino_acid_mutation, Not assayed or wild type, Western blot assay) PMID:19804755
- rad1 (checkpoint clamp complex protein Rad1): rad1delta (deletion, Western blot assay) PMID:9524127
- rad3 (ATR checkpoint kinase Rad3): rad3delta (deletion, Western blot assay) PMID:9524127
- rad9 (checkpoint clamp complex protein Rad9): rad9delta (deletion, Western blot assay) PMID:9524127
- tel1 (ATM checkpoint kinase): tel1delta (deletion, western blot used in manual assertion) PMID:18378696

Phenotype: decreased protein phosphorylation during cellular response to bleomycin
A cellular process phenotype observed in the vegetative growth phase of the life cycle in which the phosphorylation of one or more specific proteins, or of specific protein sites, occurs to a lower extent than normal during a cellular response to bleomycin.
Identifier: FYPO:0005617
Synonyms: decreased protein phosphorylation during cellular response to bleomycin during vegetative growth; reduced protein phosphorylation during cellular response to bleomycin
Parent terms: is a decreased protein phosphorylation during vegetative growth; is a abnormal protein phosphorylation during cellular response to bleomycin
